Organism: Sus scrofa
Source: Gene Ontology annotations
Aspect: cellular component
Evidence codes: IBA biological aspect of ancestor; IEA electronic annotation; ISS sequence or structural similarity

Genes annotated directly (3):
- HSPD1 (heat shock protein family D (Hsp60) member 1): part of, IEA
- LY96 (lymphocyte antigen 96): part of, IEA
- TLR4: part of, IBA; IEA; ISS

GO term: lipopolysaccharide receptor complex
A multiprotein complex that consists of at least three proteins, CD14, TLR4, and MD-2, each of which is glycosylated and which functions as a lipopolysaccharide (LPS) receptor that primes the innate immune response against bacterial pathogens.
Identifier: GO:0046696
Synonyms: LPS receptor complex
Parent terms: is a signaling receptor complex; is a membrane protein complex
